# SLC4A8

Organism: Homo sapiens
Source: Enrichr library BioPlex 2017
Set type: proteins that physically interact with the named protein or belong to its complex
Resource: http://bioplex.hms.harvard.edu/

Genes (28):
- GNB2 (G protein subunit beta 2)
- NRAS (NRAS proto-oncogene, GTPase)
- TMEM63B (transmembrane protein 63B)
- SLC12A6 (solute carrier family 12 member 6)
- UPF3B (UPF3B regulator of nonsense mediated mRNA decay)
- GHDC (GH3 domain containing)
- OMA1 (OMA1 zinc metallopeptidase)
- FYN (FYN proto-oncogene, Src family tyrosine kinase)
- TMEM63A (transmembrane protein 63A)
- ATP13A2 (ATPase cation transporting 13A2)
- ST7L (suppression of tumorigenicity 7 like)
- PCNX3 (pecanex 3)
- ABCC4 (ATP binding cassette subfamily C member 4 (PEL blood group))
- LCLAT1 (lysocardiolipin acyltransferase 1)
- ADCY3 (adenylate cyclase 3)
- ATP2A3 (ATPase sarcoplasmic/endoplasmic reticulum Ca2+ transporting 3)
- TMX2 (thioredoxin related transmembrane protein 2)
- ADCK2 (aarF domain containing kinase 2)
- ATG9A (autophagy related 9A)
- LTAP1 (lipid transport auxiliary protein 1)
- SLC4A7 (solute carrier family 4 member 7)
- SREBF2 (sterol regulatory element binding transcription factor 2)
- SNX14 (sorting nexin 14)
- SLC4A2 (solute carrier family 4 member 2)
- ULBP2 (UL16 binding protein 2)
- EMC3 (ER membrane protein complex subunit 3)
- EMC7 (ER membrane protein complex subunit 7)
- GPHRB (golgi pH regulator B)
